Organism: Rattus norvegicus
Source: miEAA, GO Annotations indirect mature

microRNAs (1):
- rno-miR-101a-3p

microRNA set: positive regulation of chondrocyte proliferation (GO:1902732)
